Phenotype: abnormal Purkinje cell migration
Species: Mus musculus
Database: Mouse Genome Informatics, Mammalian Phenotype annotations of single-gene genotypes
Description: any anomaly in the movement of immature Purkinje cells from the ventricular zone of the fourth ventricle along radial glial cells to the forming Purkinje cell layer during development of the cerebellar cortex
Identifier: MP:0010008
Synonyms: abnormal Purkinje neuron migration
Parent terms: is a abnormal neuronal migration

Genes whose perturbation gives this phenotype (4):
- Plaa (phospholipase A2, activating protein): Plaa<em1Pmi>/Plaa<em1Pmi> PMID:28413018
- Pomk (protein-O-mannose kinase): Pomk<Gt(OST243203)Lex>/Pomk<Gt(OST243203)Lex> PMID:21746835
- Skor2 (SKI family transcriptional corepressor 2): Skor2<tm1Yono>/Skor2<tm1Yono> PMID:24491816
- Sun1 (Sad1 and UNC84 domain containing 1): Sun1<tm1.1Ktj>/Sun1<tm1.1Ktj> PMID:26035387
